Pathway: isovaleric acidemia pathway
Species: Rattus norvegicus
Database: Rat Genome Database Pathway Ontology annotations
Description: A rare autosomal condition resulting from an impaired amino acid metabolism.
Identifier: PW:0001874
Synonyms: isovaleric acid CoA dehydrogenase deficiency pathway; isovaleric acidemia disease pathway; isovaleric aciduria pathway; isovaleryl-CoA dehydrogenase deficiency pathway
Parent terms: is a inborn error of amino acid metabolism pathway
Evidence codes: ISO sequence orthology

Genes annotated directly: ISO from SMPDB (30):
Abat Acaa2 Acad8 Acadm Acads Acadsb Acat1 Aldh2 Aldh6a1 Aox1 Auh Bcat1 Bckdha Bckdhb Dbt Dld Echs1 Hibadh Hibch Hmgcl Hmgcs2 Hsd17b10 Ivd Mccc1 Mccc2
Mcee Mmut Oxct1 Pcca Pccb
